Transcription factor: NFE2 (nuclear factor, erythroid 2)
Species: Homo sapiens
Database: ChEA3 tissue library, urinary
Content: genes co-expressed with the factor in samples of this tissue

Co-expressed genes (300):
IGLL1, HBM, HBBP1, ALAS2, HBZ, AHSP, TMCC2, DNTT, VPREB1, PHOSPHO1, EPB42, CD7, CD79B, KIR3DS1, KIR2DL3, HBA1, KLF1, HBE1, HBB, IFIT1B, MYL4, HBG1, TRBV21-1, TCL1A, RAG2,
GATA1, S1PR4, RHAG, TRDV2, RAG1, SNCA, RBM38, TSPAN32, CSH1, TRAV1-1, HBA2, PTCRA, ZAP70, C11orf21, SPTA1, ICOS, RHCE, KIR2DS5, TRAV2, HBG2, HEMGN, CCR7, HBQ1, TRAV3, GYPB,
CDKN2D, VPREB3, TRBV18, IGLV3-6, TBC1D10C, PLD4, CORO1A, ZNF736P8Y, DCAF12, LYL1, R3HDM4, TRBV6-5, AOX2P, PRSS57, KEL, TRIM58, RUNDC3A, TRBV9, CSH2, CD5, TRBV4-2, RUBCNL, OR2W3, TRAV15, CD19,
TRAV8-6, GYPA, TRBV7-4, SLC25A37, KIR2DL1, TRAV21, ATP2A3, TRAV10, SEPTIN1, TRAV13-1, IL21R, AC104389.1, CTD-3214H19.16, CARMIL2, DTX1, AC008984.6, SLC20A1P1, TRBV24-1, RASGRP2, RASAL3, RTP5, BLACE, CD79A, GPR132, KIR2DS1,
CCR12P, LCN6, GPA33, TRAV41, LTA, KCNK17, GZMB, PTPRCAP, TRBV7-3, TRGV9, PRG2, ANK1, TRBV2, OR10AH1P, TRH, TSPO2, LIMD2, RP11-216L13.16, TRAV26-1, OR10Z1, TRBV23-1, ARHGAP45, TMIGD2, GYPC, GH1,
GZMM, TRBV5-1, KRT72, TRAV17, ARHGAP9, SLC25A39, IRF4, KIR2DS4, TRBV5-6, NFKBID, FMNL1, TRBV19, FKBP8, ARHGEF1, TCF7, HMGB3P12, SOFU1, OR2L2, SLC4A1, TRBV29-1, MS4A3, TRIM10, CTD-2545M3.6, ARHGAP4, TMC8,
CD3E, PARVG, NCR3, MIMS2, TRBV12-5, VN1R104P, RP11-219H23.2, ICAM3, CCDC88B, HMBS, IGKV1-37, RUNX3, CHGA, SH2D1A, RPL35AP15, CBFA2T3, SIPA1, RCSD1, ARID5A, TAMALIN, BIN2, DBH, LILRA4, TUBB1, ADIPOR1,
LEF1, PAX5, TRBV4-1, TRBV10-3, SELPLG, CREM, RP11-272J7.6, PIK3CD, LTB, TRAV23DV6, VAV1, BPGM, ARRDC2, FOXP3, P2RY8, JAK3, NIBAN3, SH2D4B, BCL2L11, FGFBP2, SPTB, TRBV6-6, TRBV12-3, CARTPT, TTC24,
MYB, FECH, KDM6B, SLA2, IRF7, IRF8, ADGRE5, PIK3R5, ACAP1, IL27RA, NRROS, SELL, NCF1B, XK, PIM1, PTPN7, ADORA2A, BACH2, JOSD1, RP11-330H6.5, CLC, AC109344.1, DOK2, NKG7, MPP1,
LILRP1, AC008984.7, GPR25, AKNA, BTK, CYTH1, RP11-707O23.5, TNFRSF18, TRBV6-8, CLEC4C, LINGO3, TNFRSF25, EIF1P2, NFKB2, CTB-133G6.1, TENT5C, SLFN14, LCK, TTC7A, STRADB, OR7E18P, ASH2LP1, FCMR, IL16, BLK,
SH2D2A, SMAP2, DOK3, TNFRSF4, CD247, MATK, SPIB, MLC1, SIAH2, MKRN1, BCL3, IGLV4-3, ZHX2, IL2RB, RSL24D1P1, CD72, NCOA4, LCN10, PVRIG, RASSF5, RGCC, TRAV8-1, TNFRSF1B, AC016908.1, VPS37B,
LSP1, FAM166AP5, WAS, SLC18A2, SMPD3, FBXO7, RELB, DMTN, TRABD, CD3D, ABCA7, FCHO1, FERMT3, GPSM3, GPR183, NPRL3, CD6, BLVRB, TRBV13, OSBP2, TNFAIP3, TRBV28, TRAV19, NATD1, DGKD
